Organism: Danio rerio
Source: Gene Ontology annotations
Aspect: molecular function
Evidence codes: IBA biological aspect of ancestor; IEA electronic annotation; ISS sequence or structural similarity

Genes annotated directly (2):
- hpf1 (histone PARylation factor 1): enables, IBA
- rnf146 (ring finger protein 146): enables, IEA; ISS; IBA

GO term: poly-ADP-D-ribose binding
Binding to polymeric ADP-D-ribose, a polymer that is composed of poly-ADP-D-ribose units linked through 1,2-glycosidic bonds at the ribose ring.
Identifier: GO:0072572
Synonyms: pADPr binding
Parent terms: is a carbohydrate derivative binding
